Gene list: tipin
Species: Homo sapiens
Database: Harmonizome dataset GeneRIF Biological Term Annotations
Description: TIMELESS interacting protein. The protein encoded by this gene is part of the replisome complex, a group of proteins that support DNA replication. It binds TIM, which is involved in circadian rhythm regulation, and aids in protecting cells against DNA damage and stress. Two pseudogenes and two transcript variants encoding different isoforms have been found for this gene. [provided by RefSeq, Jul 2014] (NCBI Entrez Gene Database, 54962)
Set type: biological term
Association: gene-biological term associations from literature-supported statements describing functions of genes
Measurement: association by literature curation

Genes (7):
- ATR (ATR checkpoint kinase)
- CHEK1 (checkpoint kinase 1)
- CLSPN (claspin)
- MTA2 (metastasis associated 1 family member 2)
- RPA1 (replication protein A1)
- TIMELESS (timeless circadian regulator)
- TIPIN (TIMELESS interacting protein)
